# EOMES-20176728-TROPHOBLAST STEM CELLS-MOUSE

Organism: Mus musculus (genes given as human orthologs)
Source: Harmonizome dataset ChEA Transcription Factor Binding Site Profiles
Set type: transcription factor binding site profile
Association: gene-transcription factor binding site profile associations from low-throughput or high-throughput transcription factor functional studies
Measurement: association by data aggregation

Genes (1656):
AAMDC, AARS2, ABCB6, ABCB8, ABCB9, ABCC4, ABCF2, ABCF3, ABCG2, ABHD14B, ABHD16A, ABHD17B, ABHD2, ABHD4, ABHD6, ABLIM1, ABR, ABTB3, ACAD9, ACADM, ACOT1, ACP2, ACP3, ACP5, ACTG1,
ACTR1A, ACTR2, ACY3, ACYP1, ADAM15, ADAM19, ADAMTS5, ADH1A, ADISSP, ADM, ADORA1, ADTRP, AEBP2, AEN, AFF4, AFG2A, AFMID, AFTPH, AGER, AGRP, AHSA1, AIFM2, AJUBA, AKAP19, AKAP7,
AKAP8, AKIRIN1, AKTIP, ALAD, ALG13, ALG14, ALKBH2, ALKBH6, ALOX15, ALOXE3, AMACR, AMPD1, AMT, ANAPC13, ANAPC5, ANK3, ANKLE2, ANKRD37, ANKRD50, ANKRD53, ANLN, ANO1, ANO10, ANP32B, ANP32E,
ANXA2, AP1S1, APBA3, APBB2, APH1B, API5, APLF, APLP2, APMAP, APOBR, AQP4, ARCN1, ARF1, ARFGAP1, ARG1, ARGLU1, ARHGAP12, ARHGAP17, ARHGAP18, ARHGAP28, ARHGDIA, ARHGEF18, ARHGEF3, ARID5B, ARIH1,
ARL13B, ARL15, ARL4C, ARL4D, ARL6IP1, ARMC12, ARMC5, ARNT, ARPC5L, ARSI, ASAP1, ASB13, ASB8, ASCC1, ASIC2, ASPHD2, ASTE1, ATE1, ATF2, ATF4, ATG12, ATG5, ATL3, ATP1A1, ATP2B4,
ATP5F1A, ATP5F1D, ATP5IF1, ATP5MC2, ATP5MC3, ATP5PB, ATP5PD, ATP6V0A1, ATP6V1E1, ATP8B1, ATRAID, ATRX, AVEN, B3GALNT2, B3GNT2, B3GNT7, B4GALNT2, B4GALT1, B4GALT5, BAG1, BAG2, BBC3, BBS4, BCAR1, BCAR3,
BCAS2, BCAS3, BCL10, BCL2L1, BET1, BET1L, BEX3, BHLHA15, BLNK, BLOC1S1, BMP1, BMP4, BMP8B, BMPR1A, BNIPL, BORA, BORCS6, BRD1, BRD2, BRD4, BSPRY, BTBD7, BTBD9, C11orf52, C11orf97,
C1orf116, C1orf159, C1orf21, C1QTNF6, C2CD2, C2orf80, C3orf70, C5orf46, CAB39L, CABLES1, CACNA1C, CACYBP, CALCOCO1, CALD1, CALU, CAMK2D, CANX, CAPN15, CAPN2, CAPN7, CASC3, CASP8AP2, CASTOR3P, CBX2, CBX4,
CCDC117, CCDC12, CCDC122, CCDC126, CCDC198, CCDC25, CCDC28A, CCDC77, CCDC91, CCDC97, CCL20, CCL24, CCM2, CCN1, CCN2, CCND1, CCNY, CCR1, CCT4, CD164, CD248, CD52, CD55, CD6, CD63,
CD96, CDC42BPB, CDC42EP3, CDC42SE2, CDC50B, CDC6, CDCA3, CDCA7, CDH1, CDIP1, CDK2AP1, CDK2AP2, CDKL3, CDKL4, CDKN1B, CEMIP2, CENATAC, CENPQ, CEP170B, CEP20, CEP295, CERS2, CETN1, CGRRF1, CHAMP1,
CHCHD1, CHIC2, CHKB, CHMP4B, CHRM5, CHST1, CIBAR1, CINP, CIPC, CISD2, CITED2, CIZ1, CKAP4, CKS2, CLASRP, CLBA1, CLCN2, CLCN7, CLDN3, CLDN6, CLDN7, CLIC4, CLK2, CLK4, CLN5,
CLRN1, CLTA, CLTC, CMA1, CMSS1, CMTM8, CNDP1, CNN3, CNNM4, CNOT10, CNOT4, CNOT6L, CNOT9, CNR2, CNTNAP4, COG3, COL16A1, COL18A1, COMMD3, COP1, COPA, COPRS, COPS5, COPS7A, COQ8A,
CORO1C, CORO6, COX7A2, CPN1, CPNE3, CR1L, CRADD, CREBL2, CREBRF, CRH, CRTC3, CS, CSDE1, CSF1R, CSN3, CSNK1A1, CSRNP1, CSRP1, CSTF3, CTBP2, CTDP1, CTNNA1, CTNNAL1, CTPS1, CTR9,
CTSB, CTSF, CTTNBP2NL, CUX2, CWC15, CXADR, CXCR3, CYB5R3, CYFIP1, CYP2S1, CYRIB, CYSLTR1, DAB2, DAB2IP, DACT2, DAPK1, DCAF11, DCAF5, DCAF7, DCAKD, DCLK1, DCLRE1B, DCUN1D1, DDAH1, DDB1,
DDC, DDHD1, DDIT4, DDX19A, DDX39A, DDX59, DENND6B, DGKA, DHRS1, DHX35, DHX9, DIAPH3, DIXDC1, DLC1, DLG1, DLGAP2, DLST, DMRTA2, DMTN, DNAAF19, DNAAF6, DNAH14, DNAH8, DNAJB12, DNAJB2,
DNAJC22, DNAJC3, DNASE1L3, DOCK4, DOK2, DPP8, DPPA2, DSPP, DSTN, DTNBP1, DUOXA2, DUS3L, DUSP11, DUSP12, DUSP13B, DUSP14, DUSP18, DUSP28, DUSP6, DUSP7, DUT, DYNC1LI1, EARS2, ECHS1, ECPAS,
ECT2, EDN1, EDN2, EDNRA, EDNRB, EED, EEF1E1, EEF2, EFL1, EFNA4, EFNB2, EFS, EGR2, EHBP1, EIF1AX, EIF2A, EIF2AK3, EIF2AK4, EIF2B5, EIF2S2, EIF3F, EIF4EBP1, EIF4ENIF1, EIF4H, EIF6,
ELF1, ELF5, ELK3, ELMO2, ELMOD1, EMC10, EMC4, EMC9, ENC1, ENG, ENO1, ENPP7, ENTPD3, EOMES, EPCAM, EPHA2, EPHA4, EPHB1, EPHB3, EPHX3, EPOP, ERBIN, ERCC1, ERH, ESM1,
ESRP2, ETAA1, ETF1, ETNPPL, ETS2, ETV4, EWSR1, EXOC5, EXOSC2, EXPH5, EXT1, EYA3, EZR, F11R, FABP12, FABP5, FADS6, FAM114A1, FAM13B, FAM149B1, FAM162A, FAM163B, FAM185A, FAM32A, FAM3D,
FASLG, FBXL14, FBXL15, FBXL3, FBXO15, FBXO16, FBXO22, FBXO46, FCHO2, FDFT1, FDPS, FDXR, FEM1B, FERMT2, FERRY3, FGFBP1, FGFBP3, FGFR2, FGFR4, FHIP1B, FHL2, FKBP14, FKBP4, FKRP, FMC1,
FMNL1, FMR1, FNBP1, FNDC5, FOLR1, FOXH1, FOXL2, FOXN3, FOXO3, FOXO4, FRS2, FSTL3, FTH1, FXYD1, FXYD6, FYN, G2E3, G3BP1, G3BP2, GABARAP, GABARAPL1, GABARAPL2, GABRG2, GADD45G, GADD45GIP1,
GAK, GALNS, GALNT7, GAPVD1, GAREM1, GARRE1, GATA1, GATA3, GCLC, GCM2, GCNT2, GGTA1P, GHRH, GIPC2, GJA5, GJB3, GLIS3, GLRX3, GLYCTK, GNAL, GNAS, GNB2, GNG7, GNG8, GNL3,
GNL3L, GNPNAT1, GNPTAB, GOLGA7, GOLM1, GORASP2, GOSR2, GPALPP1, GPD2, GPR107, GPR137C, GPR180, GPRC5B, GPRC5D, GPX1, GPX7, GPX8, GRAMD1A, GRB2, GRHL2, GRHL3, GRIK4, GRK6, GRM8, GRPEL1,
GRPEL2, GSKIP, GSTCD, GSTP1, GSTT2, GTF2A1, GTF2E2, GTF2F2, GTPBP3, GTPBP6, GTPBP8, GUCA2A, GXYLT1, GYPA, H1-2, H2AC12, H2AZ1, H3-3A, H3C10, H3C8, H4C2, H4C8, HADHB, HAND1, HAUS4,
HBEGF, HBS1L, HDAC10, HDGF, HDHD5, HEG1, HELB, HELLS, HERC2, HERPUD2, HES1, HES7, HIC2, HIF3A, HIPK1, HK2, HMBS, HMGXB3, HNRNPAB, HNRNPD, HNRNPH1, HNRNPK, HNRNPLL, HNRNPM, HNRNPUL1,
HOXA3, HOXB9, HOXD9, HP1BP3, HPS3, HRH1, HS6ST3, HSD17B2, HSD3B1, HSP90AA1, HSP90B1, HSPA4, HSPA8, HSPB1, HSPBAP1, HTR1A, HTRA2, HUNK, HUS1, HYAL1, IARS2, ID1, ID2, ID4, IDH3A,
IDNK, IDO1, IDO2, IER2, IGF2BP3, IGF2R, IGSF8, IGSF9, IL13, IL17F, IL17RD, IL25, ILK, ILRUN, ING1, ING5, INPP1, INSIG2, INTS10, INTS4, INTS6, INTS9, IP6K1, IQCF4P, IQGAP1,
IRAG2, IRAK2, IRF1, IRF2BPL, IRF8, IRX6, IST1, ITGAV, IVNS1ABP, JADE1, JAGN1, JAKMIP1, JARID2, JMJD4, JMJD8, JMY, JTB, KAT6B, KAT7, KAT8, KATNAL1, KBTBD7, KCNJ2, KCNJ4, KCNK5,
KCTD10, KCTD3, KCTD7, KCTD9, KDM1A, KDM2B, KEAP1, KHNYN, KIF11, KIF1B, KIF21A, KLC1, KLF5, KLF6, KLF7, KLF9, KLHDC8A, KLHL2, KLHL21, KLK15, KMT2D, KNDC1, KPNA1, KPNA4, KPTN,
KRABD3, KREMEN2, KRT19, KRT31, KRT9, KRTCAP2, KTN1, KY, L2HGDH, L3MBTL2, LACTB2, LAMB1, LAMC1, LARGE2, LASP1, LBR, LDB1, LDLR, LEO1, LEPROT, LGALS3, LGALS8, LGTN, LHX3, LHX8,
LIG3, LIG4, LIMK2, LIN28A, LIPH, LITAF, LMBRD1, LMTK1, LNX2, LPP, LRATD1, LRIG3, LRP8, LRRC1, LRRC14B, LRRC58, LRRC8A, LRRC8D, LRRFIP1, LRRFIP2, LRRN4, LSM12, LSM2, LY6E, LYN,
LYSET, LZTFL1, MADD, MAEA, MAFK, MAN1A2, MAN1C1, MAN2B1, MAP1LC3B, MAP1S, MAP2K3, MAP2K6, MAP3K1, MAP3K14, MAP4K4, MAPK6, MAPKBP1, MARCHF10, MARCKS, MARVELD3, MAT2A, MATR3, MAX, MB21D2, MBD3L1,
MBD4, MBNL2, MBP, MBTPS1, MCL1, MCM4, MCM9, MDFIC, MDM2, MDM4, MED24, MED8, MEI4, MEIS1, METAP1, METAP1D, METTL8, MFGE8, MFN2, MGAT1, MGAT4A, MGAT5, MGRN1, MICAL3, MICU1,
MID1, MIGA2, MINPP1, MKLN1, MKRN1, MLANA, MLLT3, MLLT6, MLXIPL, MMP9, MOB3B, MORC2, MORC4, MOV10, MPDU1, MPHOSPH8, MPZ, MRAS, MRPL14, MRPL23, MRPL33, MRPL45, MRPL48, MRPS15, MRPS6,
MS4A2, MSANTD4, MSH2, MSI2, MSRA, MSRB3, MTARC2, MTCH2, MTERF4, MTFR1L, MTHFSD, MTIF2, MTMR12, MTMR2, MTVR2, MYC, MYCN, MYL12A, MYLIP, MYNN, MYO1B, MYO1D, MYOZ1, N4BP2, NAA60,
NAB2, NABP1, NAGS, NANS, NAP1L1, NAT10, NATD1, NCBP1, NCBP3, NCDN, NCOA2, NCOA5, NDC80, NDEL1, NDFIP2, NDUFA9, NDUFC2, NECAP1, NECTIN2, NEDD4, NEDD4L, NEFL, NEK2, NEMF, NF1,
NFASC, NFAT5, NFATC1, NFE2L2, NFIL3, NFX1, NGEF, NHERF2, NHSL1, NIPAL3, NIPBL, NKX6-2, NLGN1, NLGN2, NOCT, NOL11, NOL6, NOP16, NOP58, NOTCH1, NOTCH2, NOTCH3, NOTUM, NPAS2, NPM2,
NPPB, NPR1, NR2F1, NR2F2, NR4A1, NR5A1, NR6A1, NRARP, NRBP2, NRCAM, NREP, NRF1, NRSN1, NSFL1C, NSMAF, NT5C1B, NTN4, NUAK1, NUAK2, NUB1, NUDT2, NUP153, NUP155, NUP50, NUP58,
NXF1, ODC1, OGT, OR56B4, ORAI1, ORAI3, ORC3, ORC5, ORM1, ORMDL3, OSBPL3, OSER1, OTUD5, OTUD7B, OVCA2, P2RX4, P2RX7, PABPN1, PACS1, PAICS, PARD6B, PARP1, PATJ, PAWR, PAX1,
PAX6, PCBP1, PCCB, PCDH1, PCGF5, PCIF1, PCMTD1, PCNX4, PCOLCE, PCSK1N, PCSK9, PCYOX1L, PDCD6, PDLIM2, PELI3, PERP, PEX1, PEX5, PFKFB2, PFN2, PGAM5, PGRMC1, PGS1, PHACTR3, PHB1,
PHC1, PHETA1, PHF12, PHF7, PIANP, PIAS3, PICALM, PIGW, PIK3C2A, PIK3CB, PIK3IP1, PIKFYVE, PIM1, PINK1, PIP4K2B, PIP4K2C, PIP4P1, PKD2L2, PKIG, PKN2, PLA2G12B, PLAUR, PLBD2, PLCD1, PLCD3,
PLCG2, PLCH2, PLCXD1, PLD5, PLEKHA2, PLEKHB1, PLEKHG3, PLEKHG5, PLEKHM1, PLET1, PLIN2, PLIN3, PLK2, PLOD1, PLP2, PLPP3, PNKD, PNMA1, PNPLA7, POC1A, PODXL, POLD3, POLG, POLH, POLR1F,
POLR2K, POLR3K, POU3F1, POU6F1, PPARD, PPEF2, PPIL3, PPL, PPM1G, PPP1CB, PPP1R10, PPP1R11, PPP1R14A, PPP1R9A, PPP1R9B, PPP2CA, PPP2R3C, PPP3R2, PPP6R2, PRAG1, PRCP, PRDX3, PRKAB1, PRLR, PRMT2,
PRND, PRNP, PROK2, PRPF3, PRPF4, PRRG4, PRSS23, PRSS30P, PRSS46P, PRXL2A, PSAP, PSMA1, PSMB2, PSMB3, PSMB6, PSMB7, PSMC1, PSMD12, PSMD7, PSME3, PSMG1, PSMG2, PTBP3, PTCH1, PTGES3,
PTGR3, PTH1R, PTP4A1, PTPN13, PTPN21, PTPN3, PTPRG, PTPRT, PTTG1, PUM2, PURA, PWP1, PYM1, QTGAL, QTRT2, R3HCC1L, RAB17, RAB18, RAB21, RAB30, RAB31, RAB36, RAB7A, RABEP2, RABEPK,
RAC1, RACK1, RAD17, RAD18, RAD21, RAD51D, RAD54B, RAD9B, RAI14, RALGAPA2, RALYL, RAMP3, RAN, RANBP9, RANGRF, RAP1A, RAP2A, RASEF, RASL11A, RASSF1, RB1, RBFOX2, RBM12, RBM14, RBM39,
RBM4, RBM41, RBMS1, RBPJ, RCAN3, RCC1, RCL1, REEP3, REL, RELT, RESF1, RFFL, RFNG, RFTN1, RFX3, RGL1, RGS16, RGS3, RGS7BP, RGS8, RHOA, RHOBTB2, RHOF, RIF1, RIMOC1,
RIMS2, RIOX1, RIPPLY3, RLIM, RMND5B, RNASE4, RNASEH2B, RND1, RNF103, RNF114, RNF128, RNF149, RNF167, RNF214, RNF220, RNF24, RNF41, RNPEP, RNPEPL1, RORA, RPL14, RPL15, RPL31, RPL32, RPL37,
RPL39, RPLP1, RPP40, RPS12, RPS27, RPS6, RPS6KA2, RPSA, RREB1, RRM2, RRP8, RTF2, RTKN, RTN2, RTN4IP1, RTRAF, RUNDC3A, RUNX1, RUSC2, RYBP, S100A10, S1PR1, S1PR2, SACK1B, SALL3,
SAMD8, SBDS, SC5D, SCAF11, SCARA5, SCARB2, SCD5, SCMH1, SDC4, SDF2, SDR16C5, SEC14L1, SEC23A, SEC62, SECISBP2, SEMA4G, SEMA6A, SEPTIN11, SERPINB2, SERTAD2, SESN2, SF3B1, SF3B3, SF3B5, SFMBT2,
SFR1, SFTPD, SFXN3, SGMS1, SGPL1, SGSM3, SH2B1, SH3BP4, SH3BP5L, SH3PXD2B, SH3RF2, SHC1, SHFL, SHISA3, SHMT1, SIAH1, SIKE1, SINHCAF, SIRAL1, SIVA1, SKA3, SKIL, SKP1, SLC10A6, SLC12A4,
SLC14A2, SLC16A1, SLC16A11, SLC19A2, SLC1A3, SLC22A17, SLC22A5, SLC23A2, SLC25A11, SLC25A12, SLC25A20, SLC25A23, SLC25A28, SLC25A39, SLC25A42, SLC26A11, SLC26A2, SLC28A3, SLC29A2, SLC29A3, SLC2A1, SLC2A3, SLC30A4, SLC30A6, SLC35A3,
SLC35E1, SLC38A1, SLC38A10, SLC38A4, SLC39A4, SLC3A2, SLC40A1, SLC44A3, SLC45A3, SLC46A1, SLC52A1, SLC52A3, SLC60A2, SLC7A1, SLC7A2, SLC7A7, SLMAP, SLPI, SLTM, SLX4, SMAD3, SMAD4, SMAD5, SMAD6, SMAD7,
SMAP1, SMAP2, SMARCA5, SMARCAL1, SMARCC1, SMC3, SMC4, SMC5, SMG7, SMIM3, SMNDC1, SMTN, SMUG1, SMURF1, SMURF2, SNAI3, SNAP47, SNAPC3, SNRK, SNRNP27, SNRNP48, SNRPA, SNRPD2, SNRPG, SNX10,
SNX24, SNX3, SNX9, SOD1, SORL1, SOX13, SOX21, SP4, SPAG9, SPARC, SPATA1, SPATS2, SPECC1, SPINT2, SPMAP1, SPOCK3, SPOP, SPPL3, SPRED1, SPRED2, SPRY2, SPSB2, SPTBN1, SRC, SREBF2,
SRF, SRRM1, SRSF2, SRSF3, SSB, SSBP3, ST7L, ST8SIA1, STAMBP, STARD10, STARD13, STAT3, STC2, STK3, STK38, STK4, STN1, STOX2, STPG1, STRADA, STT3B, STYK1, SUCLG1, SUGT1, SULF2,
SUMO3, SUPT16H, SUPT5H, SUPV3L1, SURF1, SV2B, SYCE2, SYS1, SYT3, SYTL2, TAAR9, TACC1, TACC2, TACSTD2, TAGLN2, TALDO1, TANC1, TARDBP, TAS1R1, TATDN2, TBC1D13, TBCE, TBL1XR1, TBPL1, TBX20,
TBXA2R, TCEANC2, TCF20, TDRD1, TEAD1, TEAD4, TERT, TES, TFAP2C, TFCP2L1, TFDP1, TFIP11, TGFBR3, TGIF1, TICRR, TIMM10B, TIMM23, TIPARP, TJP2, TK2, TLE3, TM4SF20, TM9SF1, TM9SF2, TMBIM4,
TMCC2, TMCC3, TMED1, TMED10, TMED5, TMEM101, TMEM102, TMEM115, TMEM123, TMEM125, TMEM126A, TMEM145, TMEM161B, TMEM165, TMEM17, TMEM183A, TMEM185B, TMEM231, TMEM245, TMEM268, TMEM278, TMEM37, TMEM40, TMEM41B, TMEM43,
TMEM59, TMEM65, TMEM80, TMPO, TNC, TNFAIP1, TNFAIP3, TNIP1, TNNT2, TNPO1, TNRC18, TOP6BL, TP53, TP53INP1, TPD52, TPD52L2, TPH1, TPP2, TPRA1, TPT1, TPTE2, TRABD, TRAPPC13, TRIB2, TRIM11,
TRIM7, TRIOBP, TRIP10, TRMO, TRMT10A, TRMT10B, TRMT1L, TRMT44, TRPC4AP, TRPM1, TRPM4, TSC22D1, TSG101, TSKU, TSPAN14, TSPAN5, TSPAN9, TSSK1B, TTC14, TTC39C, TTC5, TTF1, TTI1, TTLL12, TUBA3C,
TUFT1, TWF2, TXNDC12, TXNIP, TXNL1, TXNRD1, UACA, UBALD2, UBC, UBE2M, UBE3D, UBLCP1, UBR2, UBXN2A, UBXN2B, UCK2, UIMC1, ULK2, UNC5B, UNC80, UNK, UPK3B, USP10, USP12, USP22,
USP27X, USP28, USP47, USP49, USP53, UTP25, UTP4, UTS2R, VAMP2, VANGL1, VAV1, VCL, VCP, VDAC3, VDR, VEZF1, VEZT, VMP1, VPS37B, VPS37C, VXN, WAPL, WDR38, WDR4, WDR45,
WEE1, WIF1, WIPF2, WIPI1, WNT7A, WSB1, WSB2, WTAP, WTIP, WWC1, WWC2, XBP1, XPO1, XRCC4, XTBD1, YIF1A, YIF1B, YLPM1, YWHAB, YWHAG, YWHAZ, ZBTB2, ZBTB37, ZC3H14, ZC3H8,
ZCCHC7, ZDHHC17, ZDHHC20, ZFAND1, ZFAND5, ZFAT, ZFHX3, ZFP28, ZFP36, ZFP36L1, ZFP42, ZFP90, ZFP91, ZFPM1, ZFYVE1, ZFYVE19, ZIC2, ZIC3, ZIC5, ZKSCAN3, ZMIZ1, ZMIZ2, ZNF148, ZNF175, ZNF205,
ZNF213, ZNF219, ZNF250, ZNF277, ZNF280D, ZNF3, ZNF395, ZNF428, ZNF445, ZNF496, ZNF503, ZNF512, ZNF516, ZNF521, ZNF524, ZNF566, ZNF569, ZNF606, ZNF623, ZNF639, ZNF653, ZNF668, ZNF692, ZNF7, ZNF704,
ZNF705A, ZNF706, ZPBP2, ZRANB1, ZSCAN22, ZWINT

Study: PMID:20176728
